Organism: Rattus norvegicus
Source: Gene Ontology annotations
Aspect: biological process
Evidence codes: IEA electronic annotation; ISO sequence orthology; ISS sequence or structural similarity

Genes annotated directly (3):
- Rnf185 (ring finger protein 185): involved in, ISS; IEA; ISO
- Ube2s (ubiquitin-conjugating enzyme E2S): involved in, ISS; IEA; ISO
- Ubr4 (ubiquitin protein ligase E3 component n-recognin 4): involved in, ISS; ISO

Genes annotated directly: involved in, IEA; ISO (5):
- Amfr (autocrine motility factor receptor)
- Marchf5 (membrane associated ring-CH-type finger 5)
- Prkn (parkin RBR E3 ubiquitin protein ligase)
- Trim21 (tripartite motif-containing 21)
- Ube2t (ubiquitin-conjugating enzyme E2T)

Genes annotated directly: involved in, ISO (7):
Rbx1, Trim62, Rnf6, Trim10, Rnf126, Ube2d2b, Wsb1

GO term: protein K27-linked ubiquitination
A protein ubiquitination process in which a polymer of ubiquitin, formed by linkages between lysine residues at position 27 of the ubiquitin monomers, is added to a protein.
Identifier: GO:0044314
Synonyms: protein K27-linked polyubiquitination
Parent terms: is a protein polyubiquitination
